MP:0008546 abnormal vesicle-mediated transport
Mus musculus, Enrichr library MGI Mammalian Phenotype 2017

Set type: genes associated with a phenotype

Genes (15):
Rasl10b, Steap3, Plp2, Ston1, Rab27a, Dym, Arcn1, Slc26a1, Mfsd2a, Kif5a, Hap1, Kif5b, Kif5c, Klc1, Pacsin1
